protein polymerization
Canis lupus familiaris, Gene Ontology annotations

The process of creating protein polymers, compounds composed of a large number of component monomers; polymeric proteins may be made up of different or identical monomers. Polymerization occurs by the addition of extra monomers to an existing poly- or oligomeric protein.

Identifier: GO:0051258
Synonyms: protein polymer biosynthesis; protein polymer biosynthetic process; protein polymer formation
Parent terms: is a protein-containing complex assembly
Child terms with annotated genes: free ubiquitin chain polymerization (4); actin filament polymerization (24); microtubule polymerization (27)
Aspect: biological process
Evidence codes: IEA electronic annotation

Genes annotated directly: involved in, IEA (10):
- CASQ2 (calsequestrin 2)
- CHMP2A (charged multivesicular body protein 2A)
- CHMP3 (charged multivesicular body protein 3)
- CHMP4A (charged multivesicular body protein 4A)
- FGA (fibrinogen alpha chain)
- FGB (fibrinogen beta chain)
- FGG (fibrinogen gamma chain)
- GPX4 (glutathione peroxidase 4)
- MID1IP1 (MID1 interacting protein 1)
- QTRT1 (queuine tRNA-ribosyltransferase catalytic subunit 1)

Further genes annotated to more specific terms (55):
A0A8I3NK35, A0A8I3P4P5, A0A8I3PV60, AIF1, ARPC2, ARPC4, CATIP, CCDC57, CCDC66, CFAP100, CKAP5, COBL, DIAPH1, DIAPH2, DIAPH3, FAM107A, FHDC1, HAUS2, LMOD2, MSRB1, MSRB2, MZT1, NDE1, NDEL1, NEDD1,
NIN, PCNT, PRKN, PSTPIP1, PSTPIP2, SEH1L, SLAIN1, SLAIN2, SPIRE1, SPIRE2, SSNA1, TPPP2, TPPP3, TPX2, TRIM32, TTC17, TUBB1, TUBG1, TUBG2, TUBGCP2, TUBGCP3, TUBGCP4, TUBGCP5, TUBGCP6, UBE2K,
UBE2S, VIL1, WAS, WASHC3, WASHC5
